congenital hydrocephalus 2
Drosophila melanogaster, Alliance of Genome Resources disease annotations

A congenital hydrocephalus that has material basis in homozygous mutation in the MPDZ gene on chromosome 9p23.

Identifier: DOID:0070683
Synonyms: Congenital Hydrocephalus 2, with or without Brain or Eye Anomalies; HYC2; HYDROCEPHALUS, CONGENITAL, 2, WITH OR WITHOUT BRAIN OR EYE ANOMALIES; MPDZ-RELATED CONDITION; Nonsyndromic Hydrocephalus, Autosomal Recessive 2
Parent terms: is a autosomal recessive disease; is a congenital hydrocephalus
Evidence codes: IEA electronic annotation

Associated genes (1):
- Patj (patj): implicated via orthology, IEA based on MPDZ (Hsa)
